Nemaline bodies
Homo sapiens, Enrichr library DisGeNET

Set type: genes associated with a disease
Resource: https://www.disgenet.org

Genes (10):
- NEB (nebulin)
- TPM2 (tropomyosin 2)
- TNNT1 (troponin T1, slow skeletal type)
- KLHL40 (kelch like family member 40)
- PYROXD1 (pyridine nucleotide-disulphide oxidoreductase domain 1)
- CFL2 (cofilin 2)
- ACTA1 (actin alpha 1, skeletal muscle)
- RYR1 (ryanodine receptor 1)
- KBTBD13 (kelch repeat and BTB domain containing 13)
- TPM3 (tropomyosin 3)
